Chondrilla caribensis: curated Gene Ontology annotations
Source: UniProt-GOA
Evidence codes: IDA direct assay

aggregation of unicellular organisms (biological process, GO:0098630)
- C0HLX7 (Galactose-binding lectin): involved in, IDA PMID:29175164

defense response to Gram-negative bacterium (biological process, GO:0050829)
- C0HLX7: involved in, IDA in interaction with taxon 562 PMID:29175164

defense response to Gram-positive bacterium (biological process, GO:0050830)
- C0HLX7: involved in, IDA in interaction with taxon 1282 PMID:29175164; involved in, IDA in interaction with taxon 1280 PMID:29175164

defense response to protozoan (biological process, GO:0042832)
- C0HLX7: involved in, IDA in interaction with taxon 5671 PMID:34508835

galactose binding (molecular function, GO:0005534)
- C0HLX7: enables, IDA PMID:29175164; enables, IDA PMID:34508835

protein homodimerization activity (molecular function, GO:0042803)
- C0HLX7: enables, IDA PMID:29175164
